Gene list: meningioma cell line
Species: Homo sapiens
Database: Harmonizome dataset TISSUES Text-mining Tissue Protein Expression Evidence Scores
Set type: tissue
Association: protein-tissue associations from automated text-mining of biomedical literature
Measurement: association by text-mining

Genes (80):
NF2, WNK2, MEN1, TLE2, WNK3, TLE3, MCM6, ZC3H12A, MCM4, MCM5, EMP2, NT5C2, CTAG2, BAGE2, SPTBN1, PKP2, MCM3, HES1, EPB41, FBLN5, NOTCH2NLA, SCGB1D1, NOTCH2, TERT, MAGEC1,
WNK4, TIMP3, DAB2, CTSB, TFPI2, WNK1, DAPK1, EIF4EBP1, ASPN, RELA, HOXD9, CDKN2B, RPS6KB1, MIF, HOXA9, FECH, MCM7, MGMT, MAP2K1, FER, BIRC5, ADK, JUP, MAGEA3, NOTCH1,
DSP, MUC5B, DIABLO, VEGFA, ANG, MMP9, PMEL, PIK3CA, CADM1, TP53, CD163, JAG1, TFPI, PTGER4, ALOX5, ANPEP, MLANA, HPRT1, TOP1, EIF2AK3, WT1, GZMB, PLAU, ADA, CASP9,
NFKBIA, ESR1, BCL2L1, DNTT, PGR
